microRNA set: mRNA transport
Species: Homo sapiens
Database: miEAA, miRPathDB GO Biological process mature

microRNAs (21):
hsa-let-7a-5p, hsa-let-7b-5p, hsa-miR-1-3p, hsa-miR-1180-3p, hsa-miR-125b-5p, hsa-miR-186-5p, hsa-miR-193b-3p, hsa-miR-222-3p, hsa-miR-27a-3p, hsa-miR-27b-3p, hsa-miR-30a-3p, hsa-miR-376a-2-5p, hsa-miR-423-3p, hsa-miR-4261, hsa-miR-4444, hsa-miR-517b-3p, hsa-miR-5681a, hsa-miR-615-3p, hsa-miR-652-3p, hsa-miR-668-3p, hsa-miR-96-5p
